# 546 min post first-cleavage Ce

Organism: Caenorhabditis elegans
Source: WormBase development annotations

The time period encompassing the 546th minute post first cleavage at 20 Centigrade with respect to Sulston's lineage tree.

Genes expressed at this stage: WBPaper00040986 (56):
gadr-1, lsy-27, attf-4, nhr-49, nhr-23, swsn-7, tbx-8, rad-54.L2, unc-130, rbm-26, ges-1, eor-1, tps-2, R144.3, ceh-21, egl-5, ama-1, nhr-171, mab-5, lin-39, sup-37, elt-6, dsl-1, madf-10, sdz-28,
ceh-41, die-1, glp-1, moe-3, fkh-4, elt-1, ceh-16, C50F7.5, saeg-2, lin-26, myrf-2, nhr-69, pgp-3, mnm-2, ttx-3, F21D5.9, nhr-25, egl-27, cnd-1, zip-8, ceh-6, pha-4, cdc-5L, cep-1, alr-1,
nfyb-1, dhhc-10, ceh-43, nhr-68, C25D7.10, pal-1

Identifier: WBls:0000657
Parent terms: is a occurrent; is a C. elegans life stage occurring during 3-fold embryo; part of 3-fold embryo Ce
